Organism: Canis lupus familiaris
Source: Gene Ontology annotations
Aspect: biological process
Evidence codes: IEA electronic annotation

Genes annotated directly (1):
- TOP2B (DNA topoisomerase II beta): involved in, IEA

GO term: positive regulation of single stranded viral RNA replication via double stranded DNA intermediate
Any process that activates or increases the frequency, rate or extent of retroviral genome replication.
Identifier: GO:0045870
Synonyms: positive regulation of retroviral genome replication; up regulation of retroviral genome replication; up-regulation of retroviral genome replication; upregulation of retroviral genome replication
Parent terms: is a positive regulation of viral genome replication; is a regulation of single stranded viral RNA replication via double stranded DNA intermediate; is a positive regulation of RNA biosynthetic process
Regulates: positively regulates single stranded viral RNA replication via double stranded DNA intermediate
